Organism: Xenopus laevis
Source: Alliance of Genome Resources disease annotations
Evidence codes: IEA electronic annotation

Associated genes (2):
- ranbp2.L (RAN binding protein 2 L homeolog): implicated via orthology, IEA based on RANBP2 (Hsa)
- ranbp2.S (RAN binding protein 2 S homeolog): implicated via orthology, IEA based on RANBP2 (Hsa)

Disease: inflammatory myofibroblastic tumor
A mesenchymal cell neoplasm that has material basis in myofibroblastic cells admixed with inflammatory cells.
Identifier: DOID:0050905
Synonyms: myofibroblastic tumor
Parent terms: is a mesenchymal cell neoplasm
